Organism: Homo sapiens
Source: ChEA3, ARCHS4 co-expression library
Content: the 300 genes whose expression follows the factor's most closely across public RNA-seq samples

Co-expressed genes (300):
NPIPP1, RFTN1, PKD1P6, OR9G4, ULBP3, FCER2, HOXD8, MGAT2P1, PHF8, CD22, GSTT2, ANKRD33B, HUWE1, SEMA7A, HEYL, BLK, FNBP1, TNFRSF13B, PIK3R6, PAX5, IKZF2, OSBPL6, MKNK2, CD79A, SRRM2,
LY75, CLEC17A, FCRLA, WDFY4, ZBTB32, BCL2, IRF4, PRPF8, WNK1, TRIP12, MS4A1, CD19, TSPYL6, NUP153, CNOT1, UBR5, AICDA, POM121, PTK2B, GPR15, TCF20, CIITA, MYF5, RAPGEF1, ZMAT3,
PRRC2A, TNFRSF8, SUGP2, BMF, SRCAP, NUP210, BAZ2A, RPL23AP80, ACIN1, TRRAP, KDM2A, CD80, TET3, PPP1R16B, TFEB, UBTF, EP300, USP7, UBR4, MYO9B, LENG8, HIC1, KMT2B, KMT2D, SF1,
KLF13, TRAF3, CR2, EBI3, BRD2, SP1, SMCR8, CMTR1, SMARCA2, ARID1A, BTAF1, LCP1, MYO1G, GPR55, DOCK2, AHRR, CBL, CFL1P7, TMEM131L, MDC1, CARMIL2, CDK12, CABLES1, NSD1, COPS7A,
SPEN, PBX2, STAG3, DDX17, CHD4, SNRNP200, IL21R, NSD2, PPP1R9B, MBD2, HERC5, ZMIZ2, OR4K3, SNX25, POU2AF1, SUPT6H, ANXA6, CARD11, ZC3H12C, SMG7, LARP1, HNRNPUL1, ATXN2L, CPSF7, POM121C,
NIN, SMC1B, HLA-DQA1, HMX3, NUFIP2, TRPM7, SNX29, ZNF609, P2RX5, PPTC7, SPATA22, SREBF2, SFPQ, ASXL1, DDX42, MTMR4, ATXN1L, GOLGA8A, NOP9, CYTH1, LNPEP, TYK2, SETD5, CREBBP, SPO11,
GGA2, PRDM2, HCFC1, SMG1, RIC1, TNFRSF13C, DOT1L, ALG13, ARHGAP17, DICER1, PATL1, EIF4G3, CSK, IZUMO4, KDM2B, GGA3, TCF3, TMEM131, ILF3, PABPC4, PAN2, UBA1, TRAF1, KDM5C, COXFA4,
IGHD1-1, IGHD1-14, IGHD1-20, IGHD1-26, IGHD1-7, IGHD1OR15-1A, IGHD1OR15-1B, IGHD2-21, IGHD4-11, IGHD4-17, IGHD4-23, IGHD4-4, IGHD4OR15-4A, IGHD4OR15-4B, IGHD5-12, IGHD5-18, IGHD5-24, IGHD5-5, IGHD5OR15-5A, IGHD5OR15-5B, IGHD6-13, IGHD6-19, IGHD6-25, IGHD6-6, IGHD7-27,
IGHVIII-22-2, TRBD1, TRDD1, TRDD2, TRDD3, NMTRS-TGA3-1, TRIM60P10Y, DIDO1, ELOCP4, IGHD3OR15-3A, IGHD3OR15-3B, GBF1, SSH1, GCN1, TBC1D27P, KRTAP5-14P, TSPY21P, CHD8, ADAR, HVCN1, YWHAEP2, IRAG2, ELOCP13, USP9X, FBRS,
IGKV2D-18, HIVEP1, UBE2Q1, KDM3B, ANAPC1, TSPY16P, INCENP, IRF5, TRAF4, IGHM, NFKB2, MTND3P3, BLTP2, MLLT6, PRRC2B, RBM33, NR2C2, HNRNPL, ELOCP9, IGHD2OR15-2A, IGHD2OR15-2B, SPN, HLA-DOA, AKAP11, CD70,
SWAP70, CDY8P, WDR26, YEATS2, TOPAZ1, CHD3, SEC16A, SCAF8, SF3A1, TOPBP1, CAMSAP1, JADE2, INTS3, SYMPK, YLPM1, DENND11, MTOR, MTND3P20, KSR1, PSD4, GATAD2B, CCDC88C, TAOK1, SEPTIN9, TRAPPC10,
USP34, EDEM1, NDUFA13, SYCP1, PPP6R1, ANAPC11, HNRNPU, TRIM44, LMNB1, BLMH, FUS, VENTXP2, SMC1A, PLAGL2, BTK, MYCBP2, AFF1, CCL22, SETD2, ADIPOR2, ZNF646, UPF1, VAV2, SETX, CC2D1B

Transcription factor: ZNF318 (zinc finger protein 318)
